# TG(16:1(9Z)/22:6(4Z,7Z,10Z,13Z,16Z,19Z)/18:4(6Z,9Z,12Z,15Z))

Organism: Homo sapiens
Source: Harmonizome dataset HMDB Metabolites of Enzymes
Set type: metabolite
Association: protein-metabolite associations by manual literature curation
Measurement: association by literature curation

Genes (34):
MOGAT2 CD36 LIPE APOB CPT1A LIPA PNPLA3 LPL PNPLA4 CPT1B CPT2 APOA4 LIPG SLC27A1 APOC3 MOGAT1 MOGAT3 MGLL APOE APOA5 CES1 PNLIPRP2 PNLIPRP1 P4HB MTTP
CETP CEL LIPC LIPF PLB1 DGAT2 DGAT1 APOA1 PNLIP

Link: http://www.hmdb.ca/metabolites/HMDB49045
